Relations of Homo sapiens TRMT13 in curated interaction databases, through Pathway Commons

TRMT13 interacts with AGO1 (BioGRID) [PMID 33961781]; DHRS2 (IntAct/BioGRID) [PMID 30021884]; E2F1 (BIND) [PMID 12808131]; ELAVL1 (BioGRID) [PMID 19322201]; HNF4A (BIND) [PMID 14988562]; HNRNPL (BioGRID) [PMID 28611215]; MAGEA9 (BioGRID) [PMID 33961781]; MAGEA9B (BioGRID) [PMID 33961781]; MAX (BIND) [PMID 12808131]; MYC (BIND) [PMID 12808131]; OSER1 (IntAct/BioGRID) [PMID 28514442, 33961781]; STAG1 (IntAct/BioGRID) [PMID 28514442, 33961781]; TAF1 (BIND) [PMID 12808131]; USF1 (IntAct/BioGRID) [PMID 26496610]; ZRANB1 (BioGRID) [PMID 35944360].